Organism: Homo sapiens
Source: Harmonizome dataset GeneRIF Biological Term Annotations
Set type: biological term
Association: gene-biological term associations from literature-supported statements describing functions of genes
Measurement: association by literature curation

Genes (68):
APOB, SGCB, ACSL6, TERF1, RAD50, AMH, FLOT1, LACRT, JAK2, CHRNA5, BRAF, CFTR, VPS35, GZMB, SEC63, LEPR, NR4A3, KISS1, CD1A, UTRN, NOD2, ACP1, UBE2I, PCNA, CHRNB4,
KIR3DL1, GFER, FOXP3, FRA1H, SPINT2, DRD2, DYSF, AMELX, EGFR, CST6, SALL1, HLA-DRB1, IFNG, CTNNB1, MIR143, APOC2, VWF, TCF7L2, RETN, ATM, AXIN1, LRP5, BRCA1, PRMT1, IFIH1,
PNPLA6, CTTN, ALOX12, MIR145, DKK1, DRD3, APP, MAOA, CYP2A6, NELFB, IL15, IL7, TNF, CHRNA4, CDKN2B-AS1, NPR2, SIRT1, CHRNA3

Gene list: quantity
